Structure: vertebral column
Species: Danio rerio
Database: Alliance of Genome Resources curated wild-type expression
Identifier: ZFA:0001559
Parent terms: is a anatomical entity; is a anatomical cluster; part of postcranial axial skeleton
Child terms with annotated genes: vertebra (30); intervertebral ligament (2)
Aspect: zebrafish anatomy

Genes expressed here (21):
- dvl2 (dishevelled segment polarity protein 2): (Adult, RT-PCR) PMID:31816052
- mir200b (microRNA 200b): (Adult, RT-PCR) PMID:31816052
- piezo2a (piezo-type mechanosensitive ion channel component 2a): (Adult, RT-PCR) PMID:38259612
- cyp26b1 (cytochrome P450 family 26 subfamily B member 1): (Larval:Day 4, RNA in situ) PMID:18927155
- optn (optineurin): (Adult, RT-PCR) PMID:36037528
- dvl1a (dishevelled segment polarity protein 1a): (Adult, RT-PCR) PMID:31816052
- cd36 (CD36 molecule (CD36 blood group)): (Adult, western) PMID:26915754
- twist2 (twist2): (Larval:Day 4, RNA in situ) PMID:18927155
- mir200a (microRNA 200a): (Adult, RT-PCR) PMID:31816052
- rpz (rapunzel): (Larval:Days 21-29, RNA in situ) PMID:19632218
- piezo1 (piezo type mechanosensitive ion channel component 1 (Er blood group)): (Adult, RT-PCR) PMID:38259612
- ins (preproinsulin): (Adult, RT-PCR) PMID:28380670
- ctnnb2 (catenin, beta 2): (Adult, RT-PCR) PMID:31816052
- axin2 (axin 2 (conductin, axil)): (Adult, RT-PCR) PMID:31816052
- insb (preproinsulin b): (Adult, RT-PCR) PMID:28380670
- dvl1b (dishevelled segment polarity protein 1b): (Adult, RT-PCR) PMID:31816052
- mir34a (microRNA 34a): (Adult, RT-PCR) PMID:31816052
- axin1 (axin 1): (Adult, RT-PCR) PMID:31816052
- mir144 (microRNA 144): (Adult, RT-PCR) PMID:31816052
- mecp2 (methyl CpG binding protein 2): (Adult, RT-PCR)
- dre-mir-221 (microRNA 221): (Adult, RT-PCR) PMID:31816052

Further genes annotated to more specific terms (31):
- mir214a (microRNA 214a)
- col2a1a (collagen, type II, alpha 1a)
- nog3 (noggin 3)
- bmp2b (bone morphogenetic protein 2b)
- ercc2 (ERCC excision repair 2, TFIIH core complex helicase subunit)
- sox9a (SRY-box transcription factor 9a)
- bmp4 (bone morphogenetic protein 4)
- sost (sclerostin)
- bnc2 (basonuclin zinc finger protein 2)
- mgp (matrix Gla protein)
- spp1 (secreted phosphoprotein 1)
- bmp16 (bone morphogenetic protein 16)
- col10a1a (collagen, type X, alpha 1a)
- ccn2b (cellular communication network factor 2b)
- matn3a (matrilin 3a)
- znf687b (zinc finger protein 687b)
- sp7 (Sp7 transcription factor)
- comp (cartilage oligomeric matrix protein)
- mir223 (microRNA 223)
- vkorc1 (vitamin K epoxide reductase complex, subunit 1)
- bmp2a (bone morphogenetic protein 2a)
- ccn2a (cellular communication network factor 2a)
- bglap (bone gamma-carboxyglutamate protein)
- mef2cb (myocyte enhancer factor 2cb)
- casr (calcium sensing receptor)
- alpl (alkaline phosphatase, biomineralization associated)
- znf687a (zinc finger protein 687a)
- col1a1a (collagen, type I, alpha 1a)
- vkorc1l1 (vitamin K epoxide reductase complex, subunit 1L1)
- mef2ca (myocyte enhancer factor 2ca)
- nkx3-2 (NK3 homeobox 2)
